TG(16:1(9Z)/22:4(7Z,10Z,13Z,16Z)/20:4(8Z,11Z,14Z,17Z))
Homo sapiens, Harmonizome dataset HMDB Metabolites of Enzymes

Link: http://www.hmdb.ca/metabolites/HMDB48892
Set type: metabolite
Association: protein-metabolite associations by manual literature curation
Measurement: association by literature curation

Genes (34):
APOA1, APOA4, APOA5, APOB, APOC3, APOE, CD36, CEL, CES1, CETP, CPT1A, CPT1B, CPT2, DGAT1, DGAT2, LIPA, LIPC, LIPE, LIPF, LIPG, LPL, MGLL, MOGAT1, MOGAT2, MOGAT3,
MTTP, P4HB, PLB1, PNLIP, PNLIPRP1, PNLIPRP2, PNPLA3, PNPLA4, SLC27A1
